Organism: Homo sapiens
Source: DisGeNET, all sources
Class: Pathologic Function

Score 0.3 or more (15):
AKT1, AMPD1, CTNNB1, GH1, GSK3B, IGF1, KCNH2, PRKAR1A, SOD1, TNF, TTPA, CITED2, WWTR1, TRIM63, FBXO32

Disease: Neurogenic Muscular Atrophy
UMLS: C0270948
